GO term: RNA surveillance
Species: Candida dubliniensis CD36
Database: Gene Ontology annotations
Description: A process that identifies and degrades defective or aberrant RNAs.
Identifier: GO:0071025
Synonyms: aberrant RNA catabolic process; RNA quality control
Parent terms: is a RNA catabolic process
Child terms with annotated genes: nuclear RNA surveillance (5); tRNA surveillance (1)
Aspect: biological process
Evidence codes: IEA electronic annotation

Genes annotated directly (1):
- CD36_28180 (ribosome dissociation factor): acts upstream of or within, IEA

Further genes annotated to more specific terms (6):
- RRP6 (exosome component 3'-5' exonuclease)
- CD36_11570 (exosome catalytic subunit)
- PAPalpha
- CD36_70460 (uncharacterized protein)
- RAT1 (ssRNA exonuclease)
- CD36_41980 (exosome non-catalytic core subunit)
